Organism: Homo sapiens
Source: Harmonizome dataset GO Biological Process Annotations
Set type: biological process
Association: gene-biological process associations from curated gene annotations
Measurement: association by literature curation

Genes (26):
RNF212 RAD51D MRE11 STRA8 SYCP1 REC8 MSH6 CHTF18 RAD21 MSH3 RAD51 SPO11 TEX11 ATM SYCE3 RAD50 CCNB1IP1 RAD51B RAD51C MSH4 MSH5 RAD54B MLH3 TRIP13 DMC1
KLHDC3

Gene set: reciprocal meiotic recombination
The cell cycle process in which double strand breaks are formed and repaired through a double Holliday junction intermediate. This results in the equal exchange of genetic material between non-sister chromatids in a pair of homologous chromosomes. These reciprocal recombinant products ensure the proper segregation of homologous chromosomes during meiosis I and create genetic diversity. (Gene Ontology, GO_0007131)
Link: http://amigo.geneontology.org/amigo/term/GO:0007131
